Organism: Homo sapiens
Source: Alliance of Genome Resources disease annotations
Evidence codes: IAGP association of genotype and phenotype; IDA direct assay; IEA electronic annotation; IEP expression pattern

Associated genes (33):
- TLR6 (toll like receptor 6): implicated via orthology, IEA based on Tlr6 (Rno)
- TLR2 (toll like receptor 2): implicated via orthology, IEA based on Tlr2 (Rno)
- PECAM1 (platelet and endothelial cell adhesion molecule 1): marker via orthology, IEA based on Pecam1 (Rno)
- HP (haptoglobin): marker, IEP PMID:19396720
- IL17F (interleukin 17F): marker via orthology, IEA based on Il17f (Rno)
- MPO (myeloperoxidase): marker, IEP PMID:11269653
- TREM1 (triggering receptor expressed on myeloid cells 1): marker, IEP PMID:24465168; IEP PMID:22996209 | implicated via orthology, IEA based on Trem1 (Rno)
- F2 (coagulation factor II, thrombin): marker via orthology, IEA based on F2 (Rno)
- CXCL2 (C-X-C motif chemokine ligand 2): marker via orthology, IEA based on Cxcl1 (Rno), Cxcl2 (Rno), Cxcl3 (Rno)
- CSF3 (colony stimulating factor 3): implicated, IDA PMID:12352049; IDA PMID:10228098 | marker, IEP PMID:21373266
- SFTPA1 (surfactant protein A1): marker via orthology, IEA based on Sftpa1 (Rno)
- CXCL1 (C-X-C motif chemokine ligand 1): marker via orthology, IEA based on Cxcl1 (Rno), Cxcl3 (Rno)
- SFTPD (surfactant protein D): marker, IEP PMID:15271694 | marker via orthology, IEA based on Sftpd (Rno)
- TNF (tumor necrosis factor): implicated, IDA PMID:7546648 | marker, IEP PMID:10650487
- SFTPA2 (surfactant protein A2): marker via orthology, IEA based on Sftpa1 (Rno)
- GRK2 (G protein-coupled receptor kinase 2): marker, IEP PMID:24465168
- PDPN (podoplanin): marker via orthology, IEA based on Pdpn (Rno)
- ITGB3 (integrin subunit beta 3): marker via orthology, IEA based on Itgb3 (Rno)
- CHI3L1 (chitinase 3 like 1): marker, IEP PMID:10515841
- CRP (C-reactive protein): marker, IEP PMID:21281676
- IL1B (interleukin 1 beta): implicated, IDA PMID:7546648
- CAT (catalase): implicated via orthology, IEA based on Cat (Rno)
- CYP2J2 (cytochrome P450 family 2 subfamily J member 2): marker via orthology, IEA based on Cyp2j4 (Rno)
- MMP9 (matrix metallopeptidase 9): marker, IEP PMID:19535150
- MBL2 (mannose binding lectin 2): implicated, IAGP PMID:18641104; IAGP PMID:12047967
- CXCL3 (C-X-C motif chemokine ligand 3): marker via orthology, IEA based on Cxcl1 (Rno), Cxcl3 (Rno)
- LBP (lipopolysaccharide binding protein): implicated, IAGP PMID:24120359
- SFTPB (surfactant protein B): implicated, IDA PMID:20007532 | marker via orthology, IEA based on Sftpb (Rno) | marker, IEP PMID:15271694
- SFTPC (surfactant protein C): marker via orthology, IEA based on Sftpc (Rno)
- FN1 (fibronectin 1): implicated via orthology, IEA based on Fn1 (Rno)
- IL33R (interleukin 33 receptor): marker via orthology, IEA based on Il1rl1 (Rno)
- DEFB4A (defensin beta 4A): marker, IEP PMID:10213993
- C3 (complement C3): marker, IEP PMID:20405 | marker via orthology, IEA based on C3 (Rno)

Shown not to apply (1):
- MBL2 : not implicated, IAGP PMID:18641104

Further genes annotated to more specific terms (7):
- ACE (angiotensin I converting enzyme)
- ADA (adenosine deaminase)
- EDN1 (endothelin 1)
- GALC (galactosylceramidase)
- IL13 (interleukin 13)
- IL1A (interleukin 1 alpha)
- TLR5 (toll like receptor 5)

Disease: bacterial pneumonia
A pneumonia involving inflammation of the lungs caused by bacteria.
Identifier: DOID:874
Synonyms: bacterial pneumonias; gram-negative pneumonia; pneumonia due to other gram-negative bacteria
Parent terms: is a pneumonia; is a Bacterial Lung Diseases
Child terms with annotated genes: aspiration pneumonia (7); Legionnaires' disease (3); Mycoplasma pneumoniae pneumonia (5)
